Organism: Homo sapiens
Source: Biocyc, Enrichment Map gene sets

Genes (6):
- GALE (UDP-galactose-4-epimerase)
- GALK1 (galactokinase 1)
- GALM (galactose mutarotase)
- GALT (galactose-1-phosphate uridylyltransferase)
- PGM1 (phosphoglucomutase 1)
- PGM2 (phosphoglucomutase 2)

Pathway: D-galactose degradation V (Leloir pathway)
Identifier: PWY66-422
